# tracheal disease

Organism: Danio rerio
Source: Alliance of Genome Resources disease annotations
Evidence codes: IEA electronic annotation

Diseases involving the TRACHEA.

Associated genes (2):
- bmp4 (bone morphogenetic protein 4): marker via orthology, IEA based on Bmp4 (Rno)
- fgfr2 (fibroblast growth factor receptor 2): marker via orthology, IEA based on Fgfr2 (Rno)

Further genes annotated to more specific terms (22):
- cplane2 (ciliogenesis and planar polarity effector 2)
- drd1b (dopamine receptor D1b)
- dync2h1 (dynein cytoplasmic 2 heavy chain 1)
- gli2a (GLI family zinc finger 2a)
- gli2b (GLI family zinc finger 2b)
- hnf1ba (HNF1 homeobox Ba)
- hnf1bb (HNF1 homeobox Bb)
- ift172 (intraflagellar transport 172)
- mims1a (mitochondrial inner membrane structural 1a)
- mims1b (mitochondrial inner membrane structural 1b)
- mycn (MYCN proto-oncogene, bHLH transcription factor)
- nog1 (noggin 1)
- nog3 (noggin 3)
- pcsk5a (proprotein convertase subtilisin/kexin type 5a)
- pcsk5b (proprotein convertase subtilisin/kexin type 5b)
- qsox1 (quiescin Q6 sulfhydryl oxidase 1)
- shha (sonic hedgehog signaling molecule a)
- shhb (sonic hedgehog signaling molecule b)
- tbc1d32 (TBC1 domain family, member 32)
- tgfb1a (transforming growth factor, beta 1a)
- tgfb1b (transforming growth factor, beta 1b)
- zic3 (zic family member 3 heterotaxy 1 (odd-paired homolog, Drosophila))

Identifier: DOID:3225
Synonyms: tracheal diseases; tracheal disorder
Parent terms: is a respiratory system disease; is a upper respiratory tract disease
Child terms with annotated genes: tracheal stenosis (5); Tracheoesophageal Fistula (17)
